Organism: Rattus norvegicus
Source: Rat Genome Database disease ontology annotations
Evidence codes: ISO sequence orthology

Genes annotated directly (1):
- Apc (APC regulator of WNT signaling pathway): ISO from ClinVar PMID:25741868

Disease: duodenum adenocarcinoma
A duodenum cancer that derives from epithelial cells of glandular origin.
Identifier: DOID:10816
Synonyms: adenocarcinoma of duodenum; duodenal adenocarcinoma
Parent terms: is a duodenum cancer; is a small intestine adenocarcinoma
